GO0050482 arachidonic acid secretion
Mus musculus, miEAA, miRWalk GO mature

microRNAs (4):
- mmu-miR-503-5p
- mmu-miR-324-3p
- mmu-miR-124-3p
- mmu-let-7d-5p
